Organism: Danio rerio
Source: Alliance of Genome Resources curated wild-type expression
Aspect: zebrafish anatomy

Genes expressed here (159):
- atp1a1a.4: (Pharyngula:Prim-5, RNA in situ); (Segmentation:20-25 somites, RNA in situ); 1 more
- myh7: (Pharyngula:Prim-5, RNA in situ) PMID:18343897; (Pharyngula:Prim-5, RNA in situ) PMID:17391517; 3 more
- hey2: (Pharyngula:Prim-5, RNA in situ) PMID:30355727
- trim63b: (Segmentation:20-25 somites, RNA in situ); (Pharyngula:Prim-5, RNA in situ); 1 more
- gsna (gelsolin a): (Segmentation:26+ somites, RNA in situ); (Pharyngula:Prim-5, RNA in situ); 1 more
- tdgf1: (Pharyngula:Prim-5, RNA in situ); (Segmentation:26+ somites, RNA in situ); 1 more
- trim63a: (Segmentation:20-25 somites, RNA in situ); (Pharyngula:Prim-5, RNA in situ) PMID:31669374; 2 more
- atp1b1a: (Segmentation:26+ somites, RNA in situ); (Pharyngula:Prim-5, RNA in situ); 1 more
- jph2: (Pharyngula:Prim-5, RNA in situ); (Segmentation:20-25 somites, RNA in situ); 1 more
- bambia: (Pharyngula:Prim-5, RNA in situ); (Segmentation:20-25 somites, RNA in situ); 1 more
- desma: (Segmentation:26+ somites, RNA in situ); (Pharyngula:Prim-5, RNA in situ); 1 more
- emilin1b: (Pharyngula:Prim-5, RNA in situ) PMID:18095348
- cdh2 (cadherin 2, type 1, N-cadherin (neuronal)): (Pharyngula:Prim-5, RNA in situ) PMID:16719917
- mmrn2b (multimerin 2b): (Segmentation:26+ somites, RNA in situ) PMID:18095348
- lama5: (Segmentation:20-25 somites, RNA in situ); (Segmentation:26+ somites, RNA in situ); 1 more
- hspb8: (Pharyngula:Prim-5, RNA in situ) PMID:18161059; (Pharyngula:Prim-15, RNA in situ) PMID:18161059; 2 more
- flncb: (Segmentation:26+ somites, RNA in situ) PMID:22706277
- tpi1b: (Segmentation:20-25 somites, RNA in situ); (Pharyngula:Prim-5, RNA in situ); 1 more
- im:6894471: (Segmentation:26+ somites, RNA in situ); (Pharyngula:Prim-5, RNA in situ); 1 more
- ldha: (Segmentation:26+ somites, RNA in situ); (Pharyngula:Prim-5, RNA in situ); 1 more
- slc16a3b: (Segmentation:20-25 somites, RNA in situ); (Pharyngula:Prim-5, RNA in situ); 1 more
- thrap3a: (Pharyngula:Prim-5, RNA in situ)
- clic2: (Pharyngula:Prim-5, RNA in situ) PMID:16999953
- apln: (Pharyngula:Prim-5, RNA in situ) PMID:17336905
- dnaja: (Segmentation:26+ somites, RNA in situ); (Pharyngula:Prim-5, RNA in situ); 1 more
- myh6: (Pharyngula:Prim-5, RNA in situ) PMID:19380582; (Pharyngula:Prim-5, RNA in situ) PMID:17722983; 2 more
- gpr22a: (Segmentation:26+ somites, RNA in situ); (Segmentation:20-25 somites, RNA in situ); 1 more
- emilin2a: (Pharyngula:Prim-5, RNA in situ) PMID:18095348
- alpk2: (Segmentation:26+ somites, RNA in situ) PMID:29888752
- gjd6: (Pharyngula:Prim-5, RNA in situ) PMID:26692140; (Pharyngula:Prim-5, RNA in situ) PMID:18337497
- ttn.1: (Pharyngula:Prim-5, RNA in situ); (Segmentation:20-25 somites, RNA in situ); 1 more
- bag2 (BAG cochaperone 2): (Segmentation:20-25 somites, RNA in situ); (Pharyngula:Prim-5, RNA in situ); 1 more
- gata4: (Pharyngula:Prim-5, RNA in situ) PMID:16079152; (Pharyngula:Prim-5, RNA in situ) PMID:15013808; 2 more
- im:7152121: (Segmentation:20-25 somites, RNA in situ); (Segmentation:26+ somites, RNA in situ); 1 more
- cacna1c: (Segmentation:26+ somites, RNA in situ) PMID:11702785; (Segmentation:20-25 somites, RNA in situ) PMID:11702785
- mybpc3: (Pharyngula:Prim-5, RNA in situ); (Segmentation:26+ somites, RNA in situ); 1 more
- rbm24a: (Pharyngula:Prim-5, RNA in situ) PMID:22345307
- lrrfip1a (leucine rich repeat (in FLII) interacting protein 1a): (Segmentation:20-25 somites, RNA in situ); (Pharyngula:Prim-5, RNA in situ); 1 more
- svila: (Pharyngula:Prim-5, RNA in situ); (Segmentation:20-25 somites, RNA in situ); 1 more
- ftr82: (Segmentation:26+ somites, RNA in situ); (Pharyngula:Prim-5, RNA in situ); 1 more
- hspb9l: (Pharyngula:Prim-25, RNA in situ) PMID:18161059; (Pharyngula:Prim-5, RNA in situ) PMID:18161059; 2 more
- gata5: (Segmentation:26+ somites, RNA in situ); (Segmentation:20-25 somites, RNA in situ); 6 more
- epb41l3b: (Segmentation:26+ somites, RNA in situ); (Segmentation:20-25 somites, RNA in situ); 1 more
- rap1b: (Segmentation:20-25 somites, RNA in situ); (Segmentation:26+ somites, RNA in situ); 1 more
- hand2: (Segmentation:26+ somites, RNA in situ); (Segmentation:20-25 somites, RNA in situ); 2 more
- itga3b: (Segmentation:26+ somites, RNA in situ); (Segmentation:20-25 somites, RNA in situ); 1 more
- heg1: (Pharyngula:Prim-5, RNA in situ); (Segmentation:26+ somites, RNA in situ); 1 more
- hspb12: (Pharyngula:Prim-25, RNA in situ) PMID:18161059; (Pharyngula:High-pec, RNA in situ) PMID:18161059; 2 more
- mef2cb (myocyte enhancer factor 2cb): (Pharyngula:Prim-5, RNA in situ) PMID:21466801; (Pharyngula:Prim-5, RNA in situ) PMID:30355727
- hspb7: (Pharyngula:Prim-15, RNA in situ) PMID:18161059; (Pharyngula:Prim-25, RNA in situ) PMID:18161059; 2 more
- nkx2-5: (Pharyngula:Prim-5, RNA in situ) PMID:15644436; (Pharyngula:Prim-5, RNA in situ) PMID:9334285; 12 more
- sgcd: (Pharyngula:Prim-5, RNA in situ) PMID:16650823
- ldb3b: (Segmentation:20-25 somites, RNA in situ); (Pharyngula:Prim-5, RNA in situ); 1 more
- dsc2l: (Segmentation:20-25 somites, RNA in situ); (Pharyngula:Prim-5, RNA in situ); 1 more
- itpr3: (Larval:Protruding-mouth, RNA in situ) PMID:19320994; (Pharyngula:Prim-15, RNA in situ) PMID:19320994; 5 more
- ttn.2: (Segmentation:26+ somites, RNA in situ); (Segmentation:20-25 somites, RNA in situ); 2 more
- irx4a: (Pharyngula:Prim-5, RNA in situ) PMID:16217788
- ppargc1b: (Pharyngula:Prim-5, RNA in situ); (Segmentation:20-25 somites, RNA in situ); 1 more
- smyhc1: (Segmentation:26+ somites, RNA in situ); (Segmentation:20-25 somites, RNA in situ); 1 more
- bmp2b: (Pharyngula:Prim-5, RT-PCR) PMID:17367767; (Pharyngula:Prim-25, RT-PCR) PMID:17367767; 2 more
- hsp90aa1.2: (Pharyngula:Prim-5, RNA in situ) PMID:17586488
- tbx5a: (Pharyngula:Prim-5, RNA in situ) PMID:12397116; (Pharyngula:Prim-5, RNA in situ) PMID:20950450
- ehd1b: (Segmentation:20-25 somites, RNA in situ); (Pharyngula:Prim-5, RNA in situ); 1 more
- apobec2a: (Segmentation:20-25 somites, RNA in situ); (Segmentation:26+ somites, RNA in situ); 1 more
- mmrn2a (multimerin 2a): (Pharyngula:Prim-5, RNA in situ) PMID:18095348
- efna1b: (Segmentation:26+ somites, RNA in situ); (Pharyngula:Prim-5, RNA in situ); 1 more
- tpm4a: (Pharyngula:Prim-5, RNA in situ) PMID:18583338
- eno3: (Segmentation:20-25 somites, RNA in situ); (Segmentation:26+ somites, RNA in situ); 1 more
- im:7151449: (Segmentation:20-25 somites, RNA in situ); (Pharyngula:Prim-5, RNA in situ); 1 more
- hsp90aa1.1: (Pharyngula:Prim-5, RNA in situ) PMID:17586488
- im:7140810: (Segmentation:26+ somites, RNA in situ); (Segmentation:20-25 somites, RNA in situ); 1 more
- recql5: (Pharyngula:Prim-25, RNA in situ) PMID:17483412; (Larval:Day 4, RNA in situ) PMID:17483412; 7 more
- ppp1r13ba: (Segmentation:20-25 somites, RNA in situ); (Segmentation:26+ somites, RNA in situ); 1 more
- gnb5b: (Segmentation:20-25 somites, RNA in situ); (Pharyngula:Prim-5, RNA in situ); 1 more
- tgfb3: (Segmentation:26+ somites, RNA in situ) PMID:15739231; (Pharyngula:Prim-5, RNA in situ) PMID:17893246
- bin1b (bridging integrator 1b): (Pharyngula:Prim-5, RNA in situ); (Segmentation:20-25 somites, RNA in situ); 1 more
- ldb3a: (Pharyngula:Prim-5, RNA in situ) PMID:17937393
- tgfb2: (Pharyngula:Prim-5, RNA in situ)
- ckma: (Segmentation:20-25 somites, RNA in situ); (Pharyngula:Prim-5, RNA in situ); 1 more
- ntf3: (Segmentation:26+ somites, RNA in situ) PMID:29322524
- myl7: (Pharyngula:Prim-5, RNA in situ) PMID:18039968; (Pharyngula:Prim-5, RNA in situ) PMID:23438903; 20 more
- blm: (Larval:Protruding-mouth, RNA in situ) PMID:17483412; (Hatching:Pec-fin, RNA in situ) PMID:17483412; 7 more
- srlb: (Segmentation:26+ somites, RNA in situ); (Segmentation:20-25 somites, RNA in situ); 1 more
- vcana: (Segmentation:20-25 somites, RNA in situ); (Segmentation:26+ somites, RNA in situ); 2 more
- im:7149055: (Segmentation:20-25 somites, RNA in situ); (Pharyngula:Prim-5, RNA in situ); 1 more
- kcnh6a: (Pharyngula:Prim-5, expression assay) PMID:18250272
- arl4ab: (Segmentation:26+ somites, RNA in situ); (Segmentation:20-25 somites, RNA in situ); 1 more
- tnni1b (troponin I type 1b (skeletal, slow)): (Pharyngula:Prim-5, RNA in situ) PMID:19602390
- btg1: (Segmentation:20-25 somites, RNA in situ); (Pharyngula:Prim-5, RNA in situ); 1 more
- hspb1: (Pharyngula:High-pec, RNA in situ) PMID:18161059; (Pharyngula:Prim-5, RNA in situ) PMID:18037593; 3 more
- spaw: (Segmentation:14-19 somites, RNA in situ) PMID:31094706; (Segmentation:26+ somites, RNA in situ) PMID:31094706; 4 more
- atp2a2a: (Pharyngula:Prim-5, RNA in situ); (Segmentation:26+ somites, RNA in situ); 1 more
- gipc2: (Segmentation:26+ somites, RNA in situ); (Pharyngula:Prim-5, RNA in situ); 1 more
- bmp4: (Pharyngula:Prim-5, RNA in situ) PMID:19380582
- cpt1ab: (Pharyngula:Prim-5, RNA in situ) PMID:41307307
- has2: (Pharyngula:Prim-5, RNA in situ); (Segmentation:20-25 somites, RNA in situ); 1 more
- gata6 (GATA binding protein 6): (Segmentation:26+ somites, RNA in situ); (Segmentation:20-25 somites, RNA in situ); 4 more
- cux1b: (Segmentation:20-25 somites, RNA in situ); (Segmentation:26+ somites, RNA in situ); 1 more
- homer1b: (Segmentation:20-25 somites, RNA in situ); (Pharyngula:Prim-5, RNA in situ); 1 more
- sb:cb492: (Segmentation:26+ somites, RNA in situ); (Pharyngula:Prim-5, RNA in situ); 1 more
- znf385b: (Pharyngula:Prim-5, RNA in situ); (Segmentation:20-25 somites, RNA in situ); 1 more
- im:5546437: (Segmentation:26+ somites, RNA in situ); (Pharyngula:Prim-5, RNA in situ); 1 more
- id:ibd3148: (Pharyngula:Prim-5, RNA in situ)
- zgc:113625: (Segmentation:20-25 somites, RNA in situ); (Pharyngula:Prim-5, RNA in situ); 1 more
- chrm2a: (Pharyngula:Prim-5, RNA in situ); (Segmentation:26+ somites, RNA in situ); 1 more
- fhl1a: (Segmentation:26+ somites, RNA in situ) PMID:23438903
- rbpms2b: (Segmentation:26+ somites, RNA in situ); (Pharyngula:Prim-5, RNA in situ); 1 more
- id2b: (Segmentation:20-25 somites, RNA in situ); (Pharyngula:Prim-5, RNA in situ); 1 more
- ppargc1a: (Pharyngula:Prim-5, RNA in situ) PMID:17997606
- mef2aa: (Pharyngula:Prim-25, RT-PCR) PMID:17367767; (Segmentation:26+ somites, RNA in situ); 5 more
- fgf17: (Pharyngula:Prim-5, RNA in situ); (Segmentation:20-25 somites, RNA in situ); 1 more
- trdn: (Pharyngula:Prim-5, RNA in situ); (Segmentation:26+ somites, RNA in situ); 1 more
- ptprma: (Segmentation:20-25 somites, RNA in situ); (Pharyngula:Prim-5, RNA in situ); 1 more
- emilin2b: (Pharyngula:Prim-5, RNA in situ) PMID:18095348
- trim55b: (Segmentation:26+ somites, RNA in situ); (Segmentation:20-25 somites, RNA in situ); 1 more
- srfb: (Segmentation:26+ somites, RNA in situ); (Segmentation:20-25 somites, RNA in situ); 1 more
- tpm4b: (Pharyngula:Prim-5, RNA in situ); (Segmentation:20-25 somites, RNA in situ); 1 more
- erg: (Pharyngula:Prim-5, RNA in situ) PMID:16999953
- lmo7a (LIM domain 7a): (Pharyngula:Prim-5, RNA in situ) PMID:19035355; (Pharyngula:Prim-5, RNA in situ)
- lft2: (Segmentation:20-25 somites, RNA in situ); (Pharyngula:Prim-5, RNA in situ) PMID:39753129; 11 more
- ccdc80: (Pharyngula:Prim-5, RNA in situ); (Segmentation:26+ somites, RNA in situ); 1 more
- gapdh (glyceraldehyde-3-phosphate dehydrogenase): (Segmentation:20-25 somites, RNA in situ); (Segmentation:26+ somites, RNA in situ); 1 more
- casq2: (Segmentation:26+ somites, RNA in situ); (Pharyngula:Prim-5, RNA in situ); 1 more
- foxp1b: (Pharyngula:Prim-5, RNA in situ) PMID:17876603
- me2: (Segmentation:20-25 somites, RNA in situ); (Pharyngula:Prim-5, RNA in situ); 1 more
- ucp2: (Pharyngula:Prim-5, RNA in situ); (Segmentation:20-25 somites, RNA in situ); 1 more
- hapln1b (hyaluronan and proteoglycan link protein 1b): (Pharyngula:Prim-5, RNA in situ)
- tpm2: (Segmentation:20-25 somites, RNA in situ); (Pharyngula:Prim-5, RNA in situ); 1 more
- hadhaa: (Segmentation:20-25 somites, RNA in situ); (Segmentation:26+ somites, RNA in situ); 1 more
- wnt11: (Pharyngula:Prim-5, RNA in situ) PMID:15630025
- zfpm1: (Pharyngula:Prim-5, RNA in situ) PMID:16316643
- unc45b: (Segmentation:26+ somites, RNA in situ); (Segmentation:20-25 somites, RNA in situ); 3 more
- cmlc1: (Pharyngula:Prim-5, RNA in situ) PMID:19168438; (Pharyngula:Prim-5, RNA in situ) PMID:19380582; 2 more
- atp1a1a.1: (Pharyngula:Prim-5, RNA in situ) PMID:16628609; (Pharyngula:Prim-5, RNA in situ); 2 more
- mef2ca: (Pharyngula:Prim-5, immunohistochemistry) PMID:17537787
- fhl2a: (Segmentation:26+ somites, RNA in situ); (Segmentation:20-25 somites, RNA in situ); 1 more
- ldlrap1a: (Segmentation:20-25 somites, RNA in situ); (Segmentation:26+ somites, RNA in situ); 1 more
- anxa6: (Segmentation:26+ somites, RNA in situ); (Segmentation:20-25 somites, RNA in situ); 1 more
- gpia: (Segmentation:20-25 somites, RNA in situ); (Segmentation:26+ somites, RNA in situ); 1 more
- hspa12b: (Pharyngula:Prim-5, RNA in situ) PMID:16968741
- tbx20: (Segmentation:26+ somites, RNA in situ); (Pharyngula:Prim-5, RNA in situ); 1 more
- rrad: (Pharyngula:Prim-5, RNA in situ); (Segmentation:26+ somites, RNA in situ); 1 more
- anxa11b: (Segmentation:26+ somites, RNA in situ); (Pharyngula:Prim-5, RNA in situ); 1 more
- alcama: (Segmentation:26+ somites, RNA in situ); (Pharyngula:Prim-5, RNA in situ); 2 more
- ptpn21: (Pharyngula:Prim-5, RNA in situ) PMID:17893246
- palm1b: (Pharyngula:Prim-5, RNA in situ); (Segmentation:26+ somites, RNA in situ); 1 more
- dcn (decorin): (Pharyngula:Prim-5, RNA in situ) PMID:19211552
- cdh5: (Segmentation:26+ somites, RNA in situ) PMID:17722983
- id:ibd5011: (Pharyngula:Prim-5, RNA in situ)
- hapln1a: (Pharyngula:Prim-5, RNA in situ) PMID:33616638
- mical2b: (Segmentation:20-25 somites, RNA in situ); (Segmentation:26+ somites, RNA in situ); 1 more
- im:7145044 (im:7145044): (Segmentation:26+ somites, RNA in situ); (Segmentation:20-25 somites, RNA in situ); 1 more
- spock3: (Segmentation:20-25 somites, RNA in situ); (Segmentation:26+ somites, RNA in situ); 1 more
- fhl1b: (Segmentation:26+ somites, RNA in situ); (Pharyngula:Prim-5, RNA in situ); 1 more
- anxa11a: (Pharyngula:Prim-5, RNA in situ); (Segmentation:20-25 somites, RNA in situ); 1 more
- cd9a: (Segmentation:26+ somites, RNA in situ); (Pharyngula:Prim-5, RNA in situ); 1 more
- col15a1b: (Pharyngula:Prim-5, RNA in situ); (Segmentation:20-25 somites, RNA in situ); 1 more
- slc8a1a (solute carrier family 8 member 1a): (Segmentation:26+ somites, RNA in situ) PMID:32648190; (Pharyngula:Prim-5, RNA in situ) PMID:16314583; 1 more
- crip2: (Segmentation:26+ somites, RNA in situ); (Pharyngula:Prim-5, RNA in situ); 1 more

Structure: primitive heart tube
Multi-tissue structure that arises from the heart rudiment and will become the heart tube.
Identifier: ZFA:0000149
Parent terms: is a anatomical entity; is a multi-tissue structure; part of cardiovascular system; part of pericardial region
Child terms with annotated genes: presumptive cardiac ventricle primitive heart tube (2); presumptive atrium primitive heart tube (1)
